Kinase: STRADA (STE20 related adaptor alpha)
Species: Homo sapiens
Database: KEA3, HIPPIE library
Content: binding partners from HIPPIE

Interacting proteins (9):
HSP90AA1, CAB39, SHMT2, PIP4K2A, FBXL19, XPO1, C5orf24, STK11, CAB39L
